Relations of Homo sapiens SASS6 in curated interaction databases, through Pathway Commons

SASS6 interacts with AARSD1 (IntAct/BioGRID) [PMID 28514442, 33961781]; ABI2 (IntAct/BioGRID) [PMID 28514442, 33961781]; ABRACL (IntAct/BioGRID) [PMID 26638075]; ALMS1 (IntAct/BioGRID) [PMID 26638075, 34079125]; ANKRD26 (BioGRID) [PMID 34079125]; APBB2 (IntAct) [PMID 32814053]; APC (IntAct/BioGRID) [PMID 26638075, 34079125]; ATG16L1 (BioGRID) [PMID 33961781]; BFSP1 (BioGRID) [PMID 33961781]; BICD1 (BioGRID) [PMID 28718761]; BICD2 (BioGRID) [PMID 28718761]; BORCS6 (IntAct/BioGRID) [PMID 26186194, 28514442, 33961781]; C2CD5 (IntAct/BioGRID) [PMID 26496610]; CCDC102B (IntAct/BioGRID) [PMID 28514442]; CCDC138 (IntAct/BioGRID) [PMID 26638075, 34079125]; CCDC14 (BioGRID) [PMID 34079125]; CCDC18 (BioGRID) [PMID 34079125]; CCDC77 (BioGRID) [PMID 34079125]; CCP110 (IntAct/BioGRID) [PMID 26638075, 34079125]; CDK5RAP2 (BioGRID) [PMID 34079125]; CENATAC (BioGRID) [PMID 31722219]; CENPE (BioGRID) [PMID 34079125]; CENPJ (IntAct/BioGRID) [PMID 22020124, 23511974, 26638075, 34079125]; CEP131 (IntAct/BioGRID) [PMID 26638075, 34079125]; CEP135 (IntAct/BioGRID) [PMID 23511974, 34079125].
SASS6 interacts with CEP152 (IntAct/BioGRID) [PMID 26638075, 34079125]; CEP162 (BioGRID) [PMID 34079125]; CEP164 (BioGRID) [PMID 34079125]; CEP170 (IntAct/BioGRID) [PMID 26638075]; CEP192 (IntAct/BioGRID) [PMID 26638075, 34079125]; CEP250 (IntAct/BioGRID) [PMID 15665853, 34079125]; CEP290 (BioGRID) [PMID 34079125]; CEP350 (BioGRID) [PMID 34079125]; CEP43 (IntAct/BioGRID) [PMID 26638075, 34079125]; CEP63 (BioGRID) [PMID 34079125]; CEP97 (IntAct/BioGRID) [PMID 26638075, 34079125]; CETN3 (IntAct) [PMID 15665853]; CGN (BioGRID) [PMID 34079125]; CGNL1 (BioGRID) [PMID 34079125]; CNOT9 (BioGRID) [PMID 29395067]; CNTROB (BioGRID) [PMID 34079125]; COG6 (IntAct/BioGRID) [PMID 28514442, 33961781]; CSPP1 (BioGRID) [PMID 34079125]; CSTPP1 (BioGRID) [PMID 34079125]; CTAG2 (BioGRID) [PMID 33961781]; CYLD (BioGRID) [PMID 34079125]; DLG5 (IntAct/BioGRID) [PMID 26638075, 34079125]; DPPA4 (BioGRID) [PMID 26687479]; DVL2 (IntAct/BioGRID) [PMID 26638075]; EFL1 (IntAct/BioGRID) [PMID 26496610].
SASS6 interacts with ENTHD1 (BioGRID) [PMID 33961781]; ENTR1 (IntAct/BioGRID) [PMID 26638075, 29395067, 34079125]; ERC1 (IntAct/BioGRID) [PMID 26638075]; EXOC3L1 (BioGRID) [PMID 33961781]; FBXW5 (BioGRID) [PMID 21725316]; FBXW7 (BioGRID) [PMID 32086376]; FCHSD2 (IntAct/BioGRID) [PMID 32296183]; FYCO1 (IntAct/BioGRID) [PMID 26186194, 28514442, 33961781]; FZR1 (BioGRID) [PMID 31722219]; GCSAML (BioGRID) [PMID 33961781]; GPATCH1 (IntAct/BioGRID) [PMID 26638075]; GPT (IntAct/BioGRID) [PMID 26496610]; HAUS1 (IntAct/BioGRID) [PMID 26638075]; HAUS2 (IntAct/BioGRID) [PMID 26638075]; HAUS3 (IntAct/BioGRID) [PMID 26638075]; HAUS4 (IntAct/BioGRID) [PMID 26638075]; HAUS5 (IntAct/BioGRID) [PMID 26638075]; HAUS6 (IntAct/BioGRID) [PMID 26638075]; HAUS7 (IntAct/BioGRID) [PMID 26638075]; HAUS8 (IntAct/BioGRID) [PMID 26638075]; HTT (IntAct) [PMID 32814053]; IFT20 (BioGRID) [PMID 29615496]; IGHMBP2 (IntAct/BioGRID) [PMID 26496610]; INSYN1 (BioGRID) [PMID 33961781]; ISOC1 (IntAct/BioGRID) [PMID 26638075].
SASS6 interacts with KEAP1 (IntAct/BioGRID) [PMID 19615732]; KIAA0753 (BioGRID) [PMID 34079125]; KIAA1671 (IntAct/BioGRID) [PMID 26638075]; KIF14 (BioGRID) [PMID 34079125]; KIF7 (BioGRID) [PMID 34079125]; KIZ (BioGRID) [PMID 34079125]; KRT27 (BioGRID) [PMID 33961781]; KRT37 (BioGRID) [PMID 33961781]; KRT83 (BioGRID) [PMID 33961781]; LRRC49 (IntAct/BioGRID) [PMID 26638075, 34079125]; LZTS2 (BioGRID) [PMID 29395067, 34079125]; MED4 (IntAct/BioGRID) [PMID 26638075]; MIB1 (BioGRID) [PMID 34079125]; MPHOSPH9 (BioGRID) [PMID 34079125]; MTPN (IntAct/BioGRID) [PMID 26638075]; N4BP2 (BioGRID) [PMID 34079125]; NANOG (BioGRID) [PMID 26687479]; NEDD1 (IntAct/BioGRID) [PMID 26638075, 34079125]; NEURL4 (IntAct) [PMID 22441691]; NFIB (IntAct/BioGRID) [PMID 26496610]; NIN (BioGRID) [PMID 28718761, 34079125]; NINL (IntAct/BioGRID) [PMID 26638075]; NRBF2 (IntAct/BioGRID) [PMID 26638075]; NUP62 (BioGRID) [PMID 33961781]; OFD1 (IntAct/BioGRID) [PMID 26638075, 34079125].
SASS6 interacts with PCGF1 (BioGRID) [PMID 26687479]; PCM1 (IntAct/BioGRID) [PMID 26638075, 34079125]; PCNT (BioGRID) [PMID 34079125]; PEX26 (IntAct) [PMID 32814053]; PIBF1 (IntAct/BioGRID) [PMID 26638075, 34079125]; PLEKHA4 (BioGRID) [PMID 31091453]; PLK4 (BioGRID) [PMID 24613305, 27872092]; POU5F1 (BioGRID) [PMID 26687479]; PRKN (BioGRID) [PMID 35256949]; PRPF4 (IntAct/BioGRID) [PMID 26496610]; PTGES3L-AARSD1 (IntAct/BioGRID) [PMID 28514442, 33961781]; RABEP2 (BioGRID) [PMID 33961781]; RAE1 (IntAct/BioGRID) [PMID 26638075]; RAF1 (IntAct) [PMID 37045861]; RET (BioGRID) [PMID 26638075, 34079125]; RGPD1 (IntAct/BioGRID) [PMID 26638075]; RGPD2 (BioGRID) [PMID 26638075]; RGPD8 (BioGRID) [PMID 34079125]; RHOT2 (BioGRID) [PMID 32877691]; RTEL1 (IntAct/BioGRID) [PMID 26496610]; RTN4IP1 (IntAct/BioGRID) [PMID 26496610]; SCOC (IntAct/BioGRID) [PMID 28514442, 33961781]; SEC16A (BioGRID) [PMID 34079125]; SEC24A (BioGRID) [PMID 34079125]; SIPA1L1 (BioGRID) [PMID 34079125].
SASS6 interacts with SIPA1L2 (BioGRID) [PMID 34079125]; SIPA1L3 (BioGRID) [PMID 34079125]; SLC39A7 (BioGRID) [PMID 33961781]; SPAG5 (BioGRID) [PMID 34079125]; SQSTM1 (IntAct/BioGRID) [PMID 26638075, 34079125]; SRSF2 (IntAct/BioGRID) [PMID 26638075]; SSX2IP (IntAct/BioGRID) [PMID 26638075, 34079125]; STIL (IntAct/BioGRID) [PMID 22020124, 22349698, 26638075, 34079125]; SYCE3 (IntAct/BioGRID) [PMID 28514442, 33961781]; TANK (IntAct/BioGRID) [PMID 30561431]; TARBP1 (IntAct/BioGRID) [PMID 26638075, 34079125]; TBC1D2 (BioGRID) [PMID 33961781]; TBK1 (IntAct/BioGRID) [PMID 26638075]; TCEAL1 (IntAct/BioGRID) [PMID 26186194, 28514442, 33961781]; TCHP (BioGRID) [PMID 34079125]; TJP1 (IntAct/BioGRID) [PMID 26638075]; TMEM126A (BioGRID) [PMID 33961781]; TNFRSF1B (BioGRID) [PMID 33961781]; TNIP2 (IntAct/BioGRID) [PMID 30561431]; TNRC6A (BioGRID) [PMID 34079125]; TNRC6B (IntAct/BioGRID) [PMID 26638075, 34079125]; TOMM20 (IntAct/BioGRID) [PMID 29568061]; TOX3 (BioGRID) [PMID 34079125]; TP73 (BioGRID) [PMID 20308539]; TRIP11 (BioGRID) [PMID 34079125].
SASS6 interacts with TTC28 (IntAct/BioGRID) [PMID 26638075]; TXNL1 (BioGRID) [PMID 34079125]; UBQLN2 (BioGRID) [PMID 33277362]; UBR4 (IntAct/BioGRID) [PMID 26638075, 34079125]; UNC45A (IntAct/BioGRID) [PMID 26638075]; UPP1 (BioGRID) [PMID 35831314]; WASHC2A (IntAct/BioGRID) [PMID 26638075, 34079125]; WASHC2C (BioGRID) [PMID 34079125]; WRAP73 (IntAct/BioGRID) [PMID 26638075]; ZC3HC1 (IntAct/BioGRID) [PMID 28514442, 33961781]; ZNF365 (BioGRID) [PMID 33961781].
SASS6 is in a complex with CENPJ (IntAct) [PMID 14681455, 24052813]; STIL (IntAct) [PMID 14681455, 24052813].